Organism: Homo sapiens
Source: DSigDB
Evidence: kinase inhibitor profiling, MRC panel

Targets (3):
- PHKA2 (phosphorylase kinase regulatory subunit alpha 2): 15.0% of control activity at 1.00uM
- MARK3 (microtubule affinity regulating kinase 3): 13.0% of control activity at 1.00uM
- JAK2 (Janus kinase 2): 3.0% of control activity at 0.10uM; 2.0% of control activity at 1.00uM

Compound: Ruxolitinib (INCB18424)
